# chemokine-mediated signaling pathway

Organism: Sus scrofa
Source: Gene Ontology annotations
Aspect: biological process
Evidence codes: IBA biological aspect of ancestor; IEA electronic annotation; ISS sequence or structural similarity

The series of molecular signals initiated by a chemokine binding to its receptor on the surface of a target cell, and ending with the regulation of a downstream cellular process, e.g. transcription.

Genes annotated directly (4):
- CXCL12 (C-X-C motif chemokine ligand 12): involved in, IBA; IEA
- CCL26 (C-C motif chemokine ligand 26): involved in, IBA; IEA
- CCL2 (chemokine (C-C motif) ligand 2): involved in, IBA; IEA
- CCL5 (C-C motif chemokine ligand 5): involved in, ISS; IBA

Genes annotated directly: involved in, IEA (33):
- A0A5G2QVF6
- ACKR1 (atypical chemokine receptor 1)
- ACKR2 (atypical chemokine receptor 2)
- ACKR3 (atypical chemokine receptor 3)
- ACKR4 (atypical chemokine receptor 4)
- ARRB2 (arrestin beta 2)
- BDKRB2 (bradykinin receptor B2)
- CCL11 (chemokine (C-C motif) ligand 11)
- CCR1 (C-C motif chemokine receptor 1)
- CCR10 (C-C motif chemokine receptor 10)
- CCR2 (C-C motif chemokine receptor 2)
- CCR3 (C-C motif chemokine receptor 3)
- CCR4 (C-C motif chemokine receptor 4)
- CCR5 (C-C motif chemokine receptor 5)
- CCR6 (C-C motif chemokine receptor 6)
- CCR7 (C-C motif chemokine receptor 7)
- CCR8 (C-C motif chemokine receptor 8)
- CCR9 (C-C motif chemokine receptor 9)
- CCRL2 (C-C motif chemokine receptor like 2)
- CX3CR1 (C-X3-C motif chemokine receptor 1)
- CXCL11 (C-X-C motif chemokine ligand 11)
- CXCR3 (C-X-C motif chemokine receptor 3)
- CXCR5 (C-X-C motif chemokine receptor 5)
- CXCR6 (C-X-C motif chemokine receptor 6)
- FOXC1 (forkhead box C1)
- GPR25 (G protein-coupled receptor 25)
- GPR35 (G protein-coupled receptor 35)
- GPR75 (G protein-coupled receptor 75)
- LOC100124654 (C-X-C chemokine receptor type 2)
- LOC100515345 (C-X-C chemokine receptor type 2)
- MAS1 (MAS1 proto-oncogene, G protein-coupled receptor)
- PTK2B (protein tyrosine kinase 2 beta)
- XCR1 (X-C motif chemokine receptor 1)

Genes annotated directly: involved in, IBA (10):
CCL14, CCL16, CCL19, CCL22, CCL25, CCL3L1, CCL4, CCL8, TFF2, XCL1

Further genes annotated to more specific terms (9):
- CXCR4 (C-X-C motif chemokine receptor 4)
- ENTREP1 (endosomal transmembrane epsin interactor 1)
- JAK2 (Janus kinase 2)
- MPL (MPL proto-oncogene, thrombopoietin receptor)
- SH2B3 (SH2B adaptor protein 3)
- STAT5A (signal transducer and activator of transcription 5A)
- THPO (thrombopoietin)
- WBP1L (WW domain binding protein 1 like)
- WNK1 (WNK lysine deficient protein kinase 1)

Identifier: GO:0070098
Synonyms: chemokine-mediated signalling pathway
Parent terms: is a G protein-coupled receptor signaling pathway; is a cytokine-mediated signaling pathway; part of cellular response to chemokine
Child terms with annotated genes: chemokine (C-C motif) ligand 19 signaling pathway (1); chemokine (C-C motif) ligand 21 signaling pathway (1); C-C chemokine receptor CCR7 signaling pathway (1); chemokine (C-X-C motif) ligand 12 signaling pathway (4); C-X-C chemokine receptor CXCR4 signaling pathway (4); thrombopoietin-mediated signaling pathway (5)
